Organism: Macaca mulatta
Source: Gene Ontology annotations
Aspect: biological process
Evidence codes: IBA biological aspect of ancestor; ISS sequence or structural similarity

Genes annotated directly (4):
- ADIPOQ (adiponectin, C1Q and collagen domain containing): involved in, ISS
- PPARA (peroxisome proliferator activated receptor alpha): involved in, IBA
- PPARD (peroxisome proliferator activated receptor delta): involved in, IBA
- PPARG (peroxisome proliferator activated receptor gamma): involved in, IBA

Further genes annotated to more specific terms (24):
ABCD1, ABCD2, AKT2, APOA4, APOA5, CD74, ELOVL5, GDF15, IL1B, IRS1, IRS2, KAT2B, KLHL25, LPGAT1, MID1IP1, MLXIPL, NR1H2, NR1H3, PLA2G3, PLAA, PLIN5, PTGS2, SIRT2, SLC45A3

GO term: positive regulation of fatty acid metabolic process
Any process that activates or increases the frequency, rate or extent of the chemical reactions and pathways involving fatty acids.
Identifier: GO:0045923
Synonyms: positive regulation of fatty acid metabolism; up regulation of fatty acid metabolic process; up-regulation of fatty acid metabolic process; upregulation of fatty acid metabolic process
Parent terms: is a regulation of fatty acid metabolic process; is a positive regulation of lipid metabolic process; is a positive regulation of small molecule metabolic process
Regulates: positively regulates fatty acid metabolic process
Child terms with annotated genes: positive regulation of fatty acid biosynthetic process (18); positive regulation of fatty acid oxidation (9)
